Organism: Homo sapiens
Source: Harmonizome
Sets of proteins targeted by drugs by data aggregation

BRAF (DNA-DEPENDENT PROTEIN KINASE-TARGETING SIDNA DT01)
IL13RA2 (MULTI-GLIOBLASTOMA-PEPTIDE-TARGETING AUTOLOGOUS DENDRITIC CELL VACCINE ICT-107)
SUPT16H, MYCN (FACT COMPLEX-TARGETING CURAXIN CBL0137)
F8 (ANTIHEMOPHILIC FACTOR, PEGYLATED (MW 20000) HUMAN SEQUENCE RECOMBINANT)
KCNK2, HTR2B (NORFLUOXETINE)
PZP, MIF, IL18, ANXA1 (PURIFIED PROTEIN DERIVATIVE)
IGF1R (PICROPODOPHYLLIN)
SMN2, SMN1, HSD17B10 (FORMONONETIN; A member of the class of 7-hydroxyisoflavones that is 7-hydroxyisoflavone substituted by a methoxy group at position 4'. (Chemical Entities of Biological Interest Ontology, CHEBI_18088))
CFTR (GLPG-2737)
DHPS, CD28, CXCL8 (GUSPERIMUS TRIHYDROCHLORIDE)
TRPA1, RORC, NR3C1, ALDH1A1, VDR, NFE2L2 (OMEGA-CHLOROACETOPHENONE)
RGS12, FEN1, POLI, POLK, KDM4A, EHMT2 (LAVENDUSTIN C)
CYP2C19 (ANABASINE; A pyridine alkaloid that is pyridine substituted by a piperidin-2-yl group at position 3. (Chemical Entities of Biological Interest Ontology, CHEBI_28986))
CTDSP1 (CHEMBL:CHEMBL581449)
SCN10A, SCN5A, KDM4E, GMNN, NFE2L2 (DIBUCAINE HYDROCHLORIDE)
FFAR2 (GLPG-0974)
PDE4A, PDE4B, PDE4D (DENBUFYLLINE)
ALAD (PORPHOBILINOGEN; A dicarboxylic acid that is pyrole bearing aminomethyl, carboxymethyl and 2-carboxyethyl substituents at positions 2, 3 and 4 respectively. (Chemical Entities of Biological Interest Ontology, CHEBI_17381))
POLI, POLK, KDM4A (LAVENDUSTIN B)
AVPR2, AVPR1A (OPC-51803)
BRAF (RAF INHIBITOR DCC-3084)
AGTR2, AGTR1 (ANGIOTENSIN II)
CCR2 (CHEMBL:CHEMBL41275)
TYR (ARBUTIN)
RAPGEF4, ABCB1, ALDH1A1, CYP3A4 (TANGERETIN; A pentamethoxyflavone flavone with methoxy groups at positions 4', 5, 6 , 7 and 8. (Chemical Entities of Biological Interest Ontology, CHEBI_9400))
MGLL, AR (CHEMBL:CHEMBL76012)
P2RY6 (UDP-Β-S)
RPS6KA1, ROCK1 (GSK429286A)
PDGFRB (PDGF RECEPTOR TYROSINE KINASE INHIBITOR III)
NR1I2 (MENATETRENONE)

Collection: DGIdb Drug Targets 2026
